Organism: Dictyostelium discoideum
Source: Gene Ontology annotations
Aspect: biological process
Evidence codes: IBA biological aspect of ancestor; ISS sequence or structural similarity

Genes annotated directly (3):
- myoI (class VII unconventional myosin): involved in, ISS
- myoF (class I myosin): involved in, IBA
- myoE (class I myosin): involved in, IBA

Further genes annotated to more specific terms (3):
myoJ, myoB, mhcA

GO term: actin filament-based movement
Movement of organelles or other particles along actin filaments, or sliding of actin filaments past each other, mediated by motor proteins.
Identifier: GO:0030048
Parent terms: is a actin filament-based process
Child terms with annotated genes: actin-mediated cell contraction (3)
